Organism: Homo sapiens
Source: miEAA, miRTarBase mature

microRNAs (1):
hsa-miR-320a-3p

microRNA set: CHD1L
